# infantile-onset myofibrillar myopathy-2B

Organism: Homo sapiens
Source: Rat Genome Database disease ontology annotations
Evidence codes: IAGP association of genotype and phenotype

A myofibrillar myopathy that has material basis in homozygous mutation in the CRYAB gene on chromosome 11q23.

Genes annotated directly (1):
- CRYAB (crystallin alpha B): IAGP from ClinVar; IAGP from OMIM; IAGP from ClinVar PMID:20301672; 2 more

Identifier: DOID:0080309
Synonyms: alpha-b crystalin-related fatal infantile hypertonic myofibrillar myopathy; fatal infantile hypertonic myofibrillar myopathy; MFM2B; MFM, fatal infantile hypertonic, alpha-b crystallin-related
Parent terms: is a autosomal recessive disease; is a myofibrillar myopathy
